prostaglandin-I synthase activity (GO:0008116)
Homo sapiens, miEAA, GO Annotations indirect mature

microRNAs (82):
hsa-miR-106a-5p, hsa-miR-106b-5p, hsa-miR-1224-3p, hsa-miR-1228-3p, hsa-miR-1234-3p, hsa-miR-150-5p, hsa-miR-17-5p, hsa-miR-186-3p, hsa-miR-20a-5p, hsa-miR-20b-5p, hsa-miR-2110, hsa-miR-2276-5p, hsa-miR-24-3p, hsa-miR-302a-3p, hsa-miR-302b-3p, hsa-miR-302c-3p, hsa-miR-302d-3p, hsa-miR-302e, hsa-miR-3178, hsa-miR-340-3p, hsa-miR-342-3p, hsa-miR-3652, hsa-miR-3675-3p, hsa-miR-372-3p, hsa-miR-373-3p,
hsa-miR-383-3p, hsa-miR-4271, hsa-miR-4284, hsa-miR-4287, hsa-miR-4293, hsa-miR-4430, hsa-miR-4438, hsa-miR-4469, hsa-miR-4486, hsa-miR-4505, hsa-miR-4508, hsa-miR-4668-3p, hsa-miR-4684-5p, hsa-miR-4685-3p, hsa-miR-4725-3p, hsa-miR-4731-5p, hsa-miR-4742-5p, hsa-miR-4786-5p, hsa-miR-496, hsa-miR-5089-5p, hsa-miR-5090, hsa-miR-512-3p, hsa-miR-519d-3p, hsa-miR-520a-3p, hsa-miR-520b-3p,
hsa-miR-520c-3p, hsa-miR-520d-3p, hsa-miR-520e-3p, hsa-miR-520g-3p, hsa-miR-520h, hsa-miR-526b-3p, hsa-miR-548c-3p, hsa-miR-5589-5p, hsa-miR-5787, hsa-miR-605-5p, hsa-miR-619-5p, hsa-miR-627-3p, hsa-miR-642a-5p, hsa-miR-647, hsa-miR-6504-3p, hsa-miR-6506-5p, hsa-miR-6771-3p, hsa-miR-6775-5p, hsa-miR-6778-3p, hsa-miR-6780b-5p, hsa-miR-6784-5p, hsa-miR-6827-3p, hsa-miR-6842-3p, hsa-miR-6845-3p, hsa-miR-6849-3p,
hsa-miR-6867-3p, hsa-miR-6892-3p, hsa-miR-7107-5p, hsa-miR-7113-3p, hsa-miR-7151-3p, hsa-miR-7977, hsa-miR-93-5p
